GO term: Lewy body
Species: Rattus norvegicus
Database: Gene Ontology annotations
Description: Cytoplasmic, spherical inclusion commonly found in damaged neurons, and composed of abnormally phosphorylated, neurofilament proteins aggregated with ubiquitin and alpha-synuclein.
Identifier: GO:0097413
Parent terms: is a inclusion body
Child terms with annotated genes: classical Lewy body (1); Lewy body core (3); Lewy body corona (1)
Aspect: cellular component
Evidence codes: IDA direct assay; IEA electronic annotation; ISO sequence orthology

Genes annotated directly (7):
- Arih1 (ariadne RBR E3 ubiquitin protein ligase 1): located in, ISO
- Gpx1 (glutathione peroxidase 1): colocalizes with, IEA | located in, ISO
- Lrrk2 (leucine-rich repeat kinase 2): located in, IEA; ISO
- Nub1 (negative regulator of ubiquitin-like proteins 1): located in, ISO
- Snca (synuclein alpha): located in, IEA; ISO
- Sqstm1 (sequestosome 1): located in, IDA PMID:15158159
- Wsb1 (WD repeat and SOCS box-containing 1): located in, ISO

Further genes annotated to more specific terms (3):
Atf4, Fbxo7, Herpud1
